# hsa-miR-191-5p (part 1 of 3)

Organism: Homo sapiens
Source: DIANA-TarBase v9

Targets supported by CLASH (1):
CYTH2

Targets supported by CLASH, HITS-CLIP (1):
- HNRNPM (heterogeneous nuclear ribonucleoprotein M)

Targets supported by CLASH, HITS-CLIP, Microarrays (1):
- AACS (acetoacetyl-CoA synthetase)

Targets supported by CLASH, HITS-CLIP, Microarrays, PAR-CLIP, qCLASH (2):
IFFO2, TNFRSF10B

Targets supported by CLASH, HITS-CLIP, PAR-CLIP (2):
- RAD21 (RAD21 cohesin complex component)
- TMEM33 (transmembrane protein 33)

Targets supported by Chimeric fragments, HITS-CLIP, PAR-CLIP (2):
ATG4C RREB1

Targets supported by HITS-CLIP (2740):
TMEM135, SNX10, PTPRZ1, NSL1, WDR1, PAQR7, PCDHA3, ARGLU1, SUCLA2, FMNL3, CASP6, TAX1BP1, CD93, EXOC6B, ZNF687, ACBD7, ASTN2, ODF2L, DLG3, ARSB, DPYSL3, CHD5, STAT3, CA12, MTG1,
ELMOD2, NCAM1, MAPK10, RAP1GDS1, GTF3C2, DSCAM, PPT2, GABRB2, EHF, KCNJ12, TMX4, TRIM4, HACE1, COL26A1, ELP1, STX10, ATG4A, NT5C3A, PCDHGA2, SERBP1, HOMER1, ZW10, TSHZ2, FBXL13, ADSS2,
FAM47E-STBD1, PPP1R12B, PCDHA1, NADK2, SLC43A1, KPNA5, RELN, CHID1, LY6G5B, OXR1, PCDHGC5, EFR3A, SEC61A2, SEMA5B, PDE1B, NSMF, KIF3C, PCDHB4, FOXP1, GK5, GOLGA7B, GBX2, ELMO1, CNRIP1, ZBTB5,
CCDC88A, SPARC, ACSL3, CELF5, TEX2, LINGO2, MAOA, LTN1, TMEM225B, DNAH11, DNAJC30, SMU1, HIF3A, CTNNA2, PLPPR4, ECPAS, ADCY6, DCP2, PEDS1, FMO2, PABIR1, NPC2, NAPG, TMEM255A, HOPX,
GLYAT, CRBN, RAB28, COQ9, AGTRAP, ENGASE, RTN2, NAA38, PSMD9, IER3IP1, ENSG00000289282, NDUFA6, CNN3, PECAM1, CCDC6, MFAP1, LRP11, TOGARAM1, SHLD1, TMEM144, SYT13, NT5DC1, SMPD2, ZFX, C1QTNF5,
WWC2, USP48, SUPT4H1, POMT1, RBMS3, PIH1D2, LEAP2, FBRSL1, ENSG00000255439, CDC37, OLFM1, GCFC2, DBI, SLITRK1, HERC1, GLDC, BOD1L1, MRPS27, IBTK, BARD1, HLA-DRB1, FBXL5, CPE, CKAP5, NSG1,
TFDP1, NPHP3-ACAD11, DCAF17, STAT5B, ZNF331, TMEM176A, RLIG1, BCL10, RAB34, ASNSD1, ADRA2A, ST6GAL2, EMX1, SGIP1, SLC25A28, GET4, ENSG00000258653, DHRS7, NDUFB4, RABEP1, UBA3, HSD17B13, UCP2, RP2, DHX33,
AFF2, STARD3, LNPK, MAP2, GPR27, AMN1, GOLIM4, OTULINL, GLI3, AGAP2, GASK1B, SLC6A12, C5, ATP10D, PCGF5, PARN, EPB41L1, PHTF1, ARMC8, ACTN2, TOM1L2, SYNJ1, RELCH, GABBR1, STMN2,
RAB31, FAR2, ENSG00000273398, KIF11, MLLT6, JADE2, SAMD4B, NECTIN3, TBCCD1, SLC7A14, NUSAP1, HMGXB4, MMAA, SOX10, H4C16, AKAP9, HILPDA, SERPINI1, AK5, ENSG00000272916, TSPAN9, CDC16, PCDH18, USP9Y, CPLX2,
OSTF1, PIGY, CHMP7, TUFM, SEC24D, HADHB, NUP214, RUFY3, ACSL4, TUG1, MAMDC2, SLC26A5, SPG11, CTSD, RFX3, COMMD3-BMI1, BCL6, TTC39C, KCND3, WT1, RAVER1, NELL1, TRMT13, MOSPD2, HMGN4,
MAGED2, ENSG00000272617, SRD5A1, BAG5, ANO3, NME2, SUFU, MRPS16, ALDH7A1, CD2AP, RALBP1, ECT2, P3H2, PDIK1L, TNFSF15, RBFOX3, ASB7, ENTPD6, LAPTM4B, CEP295, GPSM2, GID8, NOVA2, GULP1, FAM120A,
EBF4, FOXC2, PTCHD1, MKKS, PSME1, PACSIN2, DGKE, SARDH, PUM3, MRPS15, PSENEN, BUB3, DNAJC15, NDUFS1, JAM3, B3GNT2, KATNAL1, SLC2A13, CNTNAP5, SIX1, MUL1, RAB39B, MVB12B, PCDHGB6, PRKG1,
CIAO2A, ASTE1, GNB4, EYA3, OLFML2A, MDGA2, ENSG00000269693, CSPP1, ABCC4, TMEM50A, GRM1, LRCH2, ZNF181, SLIT2, PCDHGA11, TMEM245, SIDT2, SIRAL2, USP9X, TNKS, UBA2, TESK2, NTN1, EIF5A2, CMPK1,
ARL15, PRSS22, HES6, SSTR1, ZNF618, CDH2, SLC1A1, NIPA1, ICAM5, PRRC2B, LTBP1, CTSS, CDK8, LMX1B, ENSG00000288637, SRBD1, NOTCH2NLB, CALCRL, CPNE2, FOXO1, SELENBP1, FANCI, TRAPPC2, BRMS1, ARHGEF9,
CD274, CNTNAP4, KCNIP4, MFSD12, DNAJC18, SIDT1, ECH1, PRSS1, EHD2, TNS1, STAT4, WDR4, ST8SIA6, DLG2, TMEM87B, SCLT1, KCNJ8, PDCD6, CYP1B1, ABTB3, ABAT, CAB39L, NAPB, ZNF670, CPSF3,
ASB8, TMEM278, CEPT1, AKNA, FUT8, POC1B-GALNT4, YWHAB, JKAMP, CENPK, DENND4A, TSPAN7, TBXAS1, RNF14, LSM11, CLSTN2, POFUT3, ZNF704, ALG13, CACHD1, SEC31A, PBX1, BCL7B, F2RL2, BCKDHB, CEBPA,
GLCE, EHBP1, ALG6, PRELID3A, TAF11, KATNBL1, ARHGAP11A-SCG5, GOLGB1, ANP32E, ENSG00000285827, GTF2H3, PCYOX1L, DAAM1, NBAS, TRIM44, PRICKLE3, GPR176, MAP4, PCM1, SLC9A7, SCG5, GDE1, JHY, CAMKV, TOMM22,
STC1, EMP1, C2orf68, C1QTNF3-AMACR, NFYA, SFXN4, RBM6, BORCS5, SBF2, DDX18, ZNF641, SLC6A17, SEMA5A, NTMT1, ZNF845, ATR, ALG9, ATXN7L3, CTBP1, LYST, ATAD5, GIT2, SLC4A4, DTD2, MTMR7,
AVPR1A, YPEL2, ENSG00000289517, CIAPIN1, GALNT17, CCSER2, AP3B1, RNF24, SPRYD4, IARS1, PSMA1, NYAP2, KIF3B, HIC2, NCOA4, SUMF1, PAIP2B, ARB2A, MMUT, VPS41, RCAN2, SLTM, FRAT1, TCAIM, AKAP7,
CTNND2, TSPAN1, PRPF40A, KCNQ3, IL20RB, SDC3, LIMCH1, TWSG1, RCSD1, ATP2C1, NEURL1B, MAST4, NCOA5, B4GALNT4, CYB561, SLC27A1, TRAM1L1, DYNC1I1, COL5A2, ENSG00000289694, ST13, RANBP3, HADH, PHF20, VPS13B,
MITF, ZNF254, DHX57, ETS1, PER3, PTPRJ, UBE2T, BMPR2, SLC25A3, KLHL23, ENSG00000282034, SIRT3, ENSG00000288725, ZNF736, RRAGC, STK32B, HDGFL2, PPIL6, TRAF6, C1QTNF4, SPRYD7, FBXW4, DENND1B, MALSU1, CNDP1,
EFNA5, WDR20, RTCA, COX20, ICE1, TFB1M, ITFG1, APMAP, ZNF70, TRAPPC11, MAP7D3, HOXA4, FBXL17, HOXB8, COPB2, PCDH17, KIAA0319, LPCAT4, BRD3OS, LMO7, ITSN1, RCCD1, OTX1, EPAS1, ENSG00000273217,
PRKACB, IQGAP3, ZRSR2, MFRP, ETNK1, PCDHGB1, CLMP, SMAD4, PCDHA2, KIT, ACADSB, DENND5B, GSTCD, ZBTB11, ZCCHC7, PDLIM5, ENSG00000284946, RBM47, PRRX1, C2CD5, RAB23, KDM4C, RFX1, SSBP2, ARHGAP18,
PHF21A, PCDHGA6, ELOVL4, SNAI2, NRDC, KNG1, WDR48, PCDHGB7, TLR2, TRAPPC8, TMEM25, KICS2, SH3BGRL, COL1A2, FBXO4, PHF3, JPH1, DUS4L-BCAP29, ENSG00000262526, AGPAT4, SDSL, MSRA, MAML2, BRCA2, ENSG00000284461,
FIBCD1, TEX14, PCDHGB2, KIF23, TMX2-CTNND1, COL7A1, ZCCHC4, METTL3, DDX3Y, PPM1G, TLN2, STAU2, GLO1, AKAP5, CDAN1, BCKDK, TBC1D2B, ATRNL1, PAQR3, IARS2, NRBF2, MIMS1, GSN, TSHZ1, HECTD4,
MAGEE1, PRDM8, SREBF2, DQX1, CHST15, CRISPLD2, PFKM, PCDHGA12, SS18, ZNF570, ZNF280D, SALL4, ACER3, ZNF527, HRK, TVP23B, SET, SPOPL, GPR12, LRFN5, ENSG00000285868, ROR1, CCDC174, KCNS2, CASTOR1,
CFAP70, KCNQ5, GTSE1, RIMS3, PRXL2A, ZNF697, HSPE1-MOB4, ACTR6, INSIG2, PALM2AKAP2, POLG2, SNX16, SLC4A10, LRRC8E, OSBPL5, NELFE, MAT2B, VCAN, SENP1, TCEAL7, MED12L, HCAR1, SLCO1A2, GRAMD1A, CBLL1,
PEX14, ENSG00000285953, NLK, SHCBP1, CD200, ENSG00000285791, SCRG1, ZFTA, DCAF1, GRIN2A, TMEM97, MIPEP, CARF, SALL3, PARVA, NRCAM, NT5DC3, FDX1, GNB2, KIF1B, ZNF605, ISCA1, TET2, MRPL47, MYO5B,
TBC1D9B, AP3M2, RORB, ZNF830, LHX6, PIK3R3, NUP160, DLX1, SHROOM3, KCND2, TEX15, SEC62, CD44, MRPL3, TMEM132D, PPAT, OPA1, TRPC5, DOK5, CPAP, SHISA2, HACD3, TXNRD3, ZNF154, MTFR1L,
VXN, FCHO2, ACVR1, PCGF3, LOC122539214, COX6C, TICAM2, NOP9, NIBAN1, LGR4, ARL5A, PLBD2, ZNF623, VSNL1, TFAM, POU3F3, ADAMTS9, CD163L1, PLEKHM3, CCDC186, MARK3, ABHD6, PRP4K, HHIP, GXYLT2,
KCNA3, SAMD12, ENSG00000259522, NPEPPS, RPL14, ENSG00000288674, RNF146, KIFAP3, TBC1D31, CCP110, PSMB1, RIGI, LOXL2, MEGF10, TMEM168, DERL1, TBXA2R, CACNA2D1, GEMIN5, SMIM10L3, NCKAP5, ENSG00000272647, DCUN1D4, UPF3B, ZRANB2,
SH3GL3, CCDC7, ATCAY, ASNS, HNRNPD, GNPTAB, GMEB1, RNF144B, TAGLN3, MDN1, MARS1, VPS13D, XKR8, DPP9, GNAL, DNAAF4, NSF, RAPGEF4, SMARCA2, ZNF608, ANKFY1, HSF2, SIAE, SLITRK4, ANKH,
GYG1, RNF145, AGGF1, ENSG00000263020, SMARCA1, CHRNB2, ESR1, FBXL4, PCDH11X, RGS4, NFATC1, CYP46A1, MYH9, PRKAR1B, STXBP5L, ENSG00000276418, TOPORS, CACNA1C, AMER2, ZNF106, PRRT4, ENSG00000284820, ABCA5, KALRN, ARK2C,
BTBD9, ARID4A, UBE2V1, RFK, CRLF3, VPS8, CLDN9, ENSG00000258881, PHKA1, TC2N, RNGTT, CCT4, C6orf62, SPOCK1, POLI, PHF14, RHBDD1, BSN, TBC1D16, NTRK2, SERF2, CNIH1, EIF3L, IAH1, LEMD2,
PGAP4, NLGN1, PLXNA4, LTAP1, YIPF4, FAT4, LRCH4, OVOL1, CCDC121, TGM5, HSDL2, PPM1L, EPC1, FDFT1, ASXL3, TSLIG3B, KCNH7, DLK1, SEMA6B, TAOK3, CORO2B, LYSMD3, APH1B, TP53RK, DLGAP2,
PARD3, PIGK, HIF1A, SLC17A6, PIGA, ENSG00000285816, NUMB, CD99L2, LDAH, UXS1, ISL1, PPP4R2, SHANK3, ZNF442, MAOB, METTL8, HS2ST1, PCDHAC2, CRYZL1, PTPRE, FGFBP3, MCCC1, KCNRG, MLLT10, ERMARD,
CHST2, BLZF1, NLGN4X, RALGAPA2, ZDBF2, RDH14, STYX, ABHD15, ADCK1, IREB2, TTN, GAB2, TFPI, CREG2, SERPING1, KCTD20, CABP1, TSTD2, SETDB1, TMEM170A, CPSF4, TMEM268, HS6ST3, TMEM243, ZEB2,
ABCD3, STAMBPL1, WDHD1, LACTB, DPH7, ESCO1, TMEM176B, STBD1, NECTIN4, SNX19, ADORA1, ADCYAP1, PHKB, SH3BP2, NDFIP2, ERLEC1, HSD17B11, CSRNP3, TMEM163, MAP3K20, PTPRA, PRUNE1, CSNK2A3, TMEM200A, ABCB7,
NOTCH1, GAS7, ENSG00000288591, FCGBP, SLC60A1, GAD2, DDX60L, IDE, WDR19, ACAP2, TMED1, BACH2, ZWINT, C5orf63, TTLL7, PLEKHG2, DNAH14, PODXL2, PRKAA1, LRRC37A2, OSBPL11, MZF1, RANBP17, PMS1, KCNJ4,
PRRG4, USP24, SP140L, DCLK2, ZBED11, ATAD2B, HECTD2, IQCN, RBAK, ARMH1, SNX24, PLCL1, ACAD11, TTC39B, ZMYM1, PLXDC2, PGA5, PCDHGA10, PPT1, ZHX3, BTRC, ZNF71, RFX4, CBLB, FAF1,
VWA8, WDR75, NALCN, UBE4A, PSMB2, HSD17B12, SAE1, LGALS3BP, MRPL42, TOP2A, MTMR10, HEATR6, SEPTIN2, RAB3IP, UBR1, DTWD1, PHF21B, HOXD8, COL27A1, PCDHGB4, WDR89, SLC10A7, MKLN1, ENSG00000289697, CNTN4,
RCHY1, DLGAP5, BRD4, ERCC5, GPR37L1, NEGR1, UBE2B, ELOVL5, UBTD2, SLC4A5, PLPP6, RGPD3, CZIB, PREB, CPLANE1, PSMA2, ATP7A, SOX9, NFYB, COIL, TMEM65, ERGIC2, GALNT4, UBE2D4, CPEB2,
CCDC88C, RFX6, UTRN, N4BP2L2, RAD51, ENSG00000288721, AP1AR, UBA5, DACH2, BMAL1, H1-3, TRPC1, PRMT3, ZNF770, RIMS1, PCDHGB3, ZFP41, RHBDF1, FGFR2, STYK1, DPP3, LYPLA1, C6orf89, VAV2, CLCN3,
SLC6A9, BOP1, FUBP1, MYEF2, NRP2, AZI2, KLHL24, RGPD1, KAT2B, STX17, NEK6, LZTS3, FOXN3, BAZ1A, SORBS2, TNR, ASXL2, CDKN2D, BMP8B, IL1RAP, SLC35F3, AGTPBP1, MAP7, CACNG8, PPP1R18,
GABARAPL2, ENSG00000288698, CPA2, CEP68, EWSR1, DYNC2I1, RYR2, YPEL1, CHURC1, SMARCA4, UBE2V2, CUL4B, STXBP5, VEGFC, PROM2, PDE3B, YTHDC2, PDIA6, H6PD, WASHC4, APBB2, PDCD4, FOXF2, NOL4L, ZNF136,
KIF4A, ERMN, NINL, KIF26A, PDE10A, PPARA, SLA, ATP8B1, RHPN2, DNM1, ZBTB8B, KIF18A, C17orf75, ASPHD1, CSNK1G3, FSTL1, NRGN, WNT2B, ENSG00000283761, ATP4A, TP63, CCDC15, FITM2, BMI1, SYNRG,
ZDHHC12, TXLNA, ICE2, ZNF362, TYRO3, NAA16, MTHFS, MEST, STK17B, NLRC4, ENSG00000267022, SMIM14, ABR, MTIF2, ASPHD2, SLCO5A1, PPFIA4, P2RY2, GRM5, NBEA, ICMT, ENSG00000289027, THSD7A, PHF2, AMPH,
BLTP3B, DZIP1, MIER2, AC079447.1, NIPBL, ZNRF3, TMX1, TRIM9, TFCP2L1, UBOX5, UBE2Q2, SCAMP1, ZNF410, LZTS1, HMGB1P1, SNN, EDC4, ETFBKMT, INPP4A, EHBP1L1, ARHGAP12, SAA2, PTX3, PIAS1, SLC7A8,
MEF2C, NCAPH2, NWD2, TRAIP, DAPK1, ENSG00000261582, DLAT, PCDHA4, GALNT7, RABIF, SCARB2, JPT2, HMCN1, SRPX, TMEM201, PNPT1, COL19A1, GRIA1, MEGF9, ZC3H15, PRELID3B, POLE2, TMEM47, PLEK2, GLRX2,
C8orf34, PCDHGA9, MCUR1, CYFIP2, YES1, DEPDC5, ENSG00000272741, PTGS2, STRA6, TRNP1, RUFY2, ENSG00000270149, BIRC3, CEP162, DGCR2, OGFOD1, ENSG00000261832, COL4A2, PREPL, OR8G1, PLEKHA2, BGN, PANK1, LIN7C, CEP76,
NCBP2, SYT1, ATRX, SHANK2, ENSG00000203546, PEX2, CEP85L, ENSG00000260342, SCN5A, GDA, IGSF9B, IQSEC1, TNFRSF21, H2AC11, CYP4X1, DAP3, STK39, MANF, WNT5A, ARHGAP26, TESPA1, ARID5B, SNRNP70, ITPR1, GDAP2,
ANKS1B, RTN1, DNMT3A, REG1A, BMPER, CCDC181, TSPYL5, CARNMT1, WDR36, GABRA4, CRISP2, POLR2H, ARHGAP11B, TYRP1, PCDHA5, ENSG00000285839, FRRS1L, SLC12A2, ELP6, SGTB, RAD17, ENSG00000285130, CCNK, MTRF1, GNA12,
SLFN11, MFSD6, MTHFD1, PITPNB, ATP2B2, TPBG, ADCY9, A4GALT, ITGA1, MRPL44, CDIP1, PHB1, PPA2, GPM6A, LGALS3, OBI1, ATP6V1E1, ZNF696, LYRM4, EN1, MAD1L1, CALM1, RAI1, HYLS1, UBALD1,
ONECUT2, TBC1D25, SLF2, PPP3CB, TAF1B, CCDC28A, PLPP1, SERAC1, AUH, NUP107, KBTBD11-OT1, DIP2C, NUP93, PTPRB, SYT4, KAT6B, HIVEP3, SLC34A2, FRRS1, PGPEP1, CDON, HMGCS1, GMCL1, PREX1, G6PC2,
OTUD3, ZNF141, DCN, DOCK9, UBE2Z, GABRG3, ANXA11, ROBO2, MYCBP2, TNS3, WDR17, RIN2, LYSET, PLS1, ZNF532, FANCA, MRPL27, RUNDC3B, UGGT1, CADM2, TDRKH, APLP1, ANKHD1, EFEMP1, DOCK4,
DBP, KAT7, GABRB1, SHPRH, KCNV1, TPP2, EPHA3, MRTFA, ARPP21, PCDHGB5, PTPN4, FRK, SPTBN1, NCK1, KYAT3, CBLN4, SLC41A2, HTT, TUBB2A, CTNNA3, PCDHAC1, CDC42, ENSG00000266302, SLC4A8, NUP210L,
PEG3, ZC3H12C, HEXD, PPP2R5C, SCRN3, VIPAS39, PRICKLE1, PUSL1, ESRP2, SOX21, PIWIL2, NT5C2, ACVR2A, PDZD2, BMP2K, PCDHA11, ATP5PO, TRMT5, SLC35B3, SCN2A, MYB, CHCHD4, GOLGA5, NOVA1, TACC3,
RGS7BP, SACM1L, ZNF283, TCAF2, ARFIP2, TMEM132B, MRFAP1L1, ENSG00000286239, SENP6, KIF20A, CDC42BPB, GAS1, GAS2L3, STARD9, CFH, DYNC1LI1, CHTOP, MRPL28, SLC16A1, PCNA, MINDY2, CALCOCO1, ABCC3, COG1, WDR44,
PCDHA13, PIH1D1, CYP2J2, USP25, ZBTB18, SLITRK6, EBF3, MADD, TRAPPC9, COX11, CLN3, CIRSR, KDM3B, ENSG00000256646, TBC1D23, TIGD3, PHF1, BBS2, MTM1, EZH2, NTM, ENSG00000285733, MRPS26, IPO8, ZNF441,
SYAP1, EYA4, VTA1, MTR, SCN3A, CHERP, CDC73, XRN1, PCDHGA5, CRACDL, SLC1A2, LPCAT2, NDUFA5, XYLB, NT5E, LRPPRC, PCNP, ANKIB1, SCAPER, DCX, CSRP2, ENSG00000287694, ENSG00000285991, SMIM7, NOM1,
NELFCD, C9orf72, FAR1, SLC4A1AP, KRT6C, ZBTB47, NHSL2, CACNA1B, RNF138, RAB11FIP4, RFTN1, GABRB3, KCTD16, CAVIN2, BCAS1, PLAT, COBLL1, STARD4, ATAD2, CLUH, GNB5, FGF13, MRTFB, PEX13, ENSG00000271741,
DMAP1, INO80B-WBP1, FAM222A, BX664615.2, PPFIA1, TENT2, TGFB2, SLC9A6, ELAC1, RPL41, EMSY, ATP8A1, GARRE1, TRAPPC1, MCTP1, MAP1LC3B2, SLC46A3, ME1, MAPK8, POLR2B, DPYD, FANCF, TTK, STX1B, CNOT11,
SARAF, ATP6AP2, CDIN1, PCDHGA1, ELAPOR1, IMPACT, ZYG11B, TBK1, NMNAT2, TMF1, LOC128031837, MPC1, NELL2, UHRF1, NTN4, SPECC1L, GAPVD1, PRDX3, ST8SIA3, TALDO1, ENSG00000289720, GLRA2, MBTPS1, AKR7A2, DYNC1LI2,
SANBR, PLSCR1, ARRB1, MED29, HCFC2, CORO1C, FKBP8, OGFRL1, FAM117B, ASB2, RAB2B, MBNL1, KRT10, AAMP, LHFPL3, SEPTIN5, H2BC15, DSP, KCNN2, BDNF, NEO1, PTGR3, STEAP4, GEMIN7, EIF4G3,
ANGEL1, AP5Z1, OLA1, ZNF624, FASTKD5, SRSF5, ZNF416, PIK3R1, CIT, ZNF25, POMP, WRN, ASTN1, RASA3, DUSP19, AIG1, SYNE2, ZNF140, PTCHD4, BMPR1A, TANC2, KBTBD7, ADAM9, KIAA2013, C5orf34,
LDB2, TUT1, PHIP, ARMC9, PDE3A, MYO1B, ZFP91-CNTF, CHD1L, PLOD2, DENND6A, TF, SPRTN, HBP1, PCDHGA4, ANO4, DNM2, GREB1, GMFG, SMAD2, SLC24A3, RTTN, MEF2A, DYNC1I2, RHOBTB3, CCNYL1,
ENSG00000256861, UCHL5, B3GALT2, PCDHA12, BIVM-ERCC5, TRIT1, PPP1R3E, MTG2, LONRF2, ULK2, RSBN1, RSRP1, RAP2A, NPTXR, DEPDC1B, LZIC, MTCH2, MTFR1, MRPL16, THBD, TMEM161B, SMIM10L1, DKK3, PRR7, SHROOM2,
MND1, ATG5, LRATD2, ENSG00000279983, COL1A1, ZNF195, ENSG00000284292, ENOX1, POC1B, HGF, NBEAL1, MED23, APBB3, SORT1, H1-5, HARBI1, FNDC9, CCDC184, PRDM16, TBCE, RMND5B, ENSG00000264324, ERC1, CACNB2, RIMS4,
ENSG00000285982, HDAC4, MYO9B, SCN1A, HEPACAM2, EXOSC6, MAPKAP1, SENP2, ZNF799, ZHX2, SNX14, ITM2A, ZBTB10, METRNL, NOTCH3, ZC2HC1A, AC025283.2, ZFYVE16, THBS2, SLC25A27, MRPS9, RNF103-CHMP3, HBG1, MTO1, GJC2,
GRIA3, CREB5, RBMS1, SVEP1, RFX5, SLC41A3, HAND2, HRH1, SEPT5-GP1BB, ADAMTS16, BARX2, YBX1, ENSG00000249209, SOD2, GIN1, RAI14, SRGAP2, TUBGCP2, PIK3CG, WASF1, LRFN1, ADAMTS19, PRRT1, WLS, RNF5,
SWT1, P4HA1, CRTC3, SLC1A3, STIP1, HEATR5B, IDI1, NAMPT, GOLGA1, SPIRE2, COPB1, AP1M1, RIMKLB, CHN1, WDSUB1, DENND2C, EDIL3, SIAH2, ZC3H7B, CD47, GCC2, MUC19, HERC4, NCKAP1, WDR47,
ARHGAP10, NCBP1, ATP8A2, RNF8, CDH11, GRHL1, SACK1B, BACE1, SIAH3, ENSG00000188223, OLFM4, TDRD9, EXOC5, EDEM1, USP13, ZNF445, TIRAP, LIN52, TGFBR3, CYTH3, DNAH10, AKIP1, ATP6V0C, ANLN, SEPTIN10,
PCDHA7, GBE1, PNLIPRP2, DAG1, EPHA4, SGCB, IPCEF1, SRP54, PCDHGA3, PLD1, LGI2, VPS39, VSTM2A, BICC1, TRPV6, FABP1, MZT1, CTTNBP2, AQP1, INF2, ABCG2, ZC3H11B, BBS10, TOX, PIAS3,
SRD5A3, SPHKAP, HDHD5, SENP3-EIF4A1, HECA, CLPTM1L, GABPA, DHRS11, ZNF607, SYT11, ANP32A, SERINC5, LAMA2, ZMPSTE24, C6orf120, BTBD8, DNAJC21, SUGT1, PPM1H, EIPR1, RPA2, SECISBP2, SSTR2, PHYHIPL, TMEM14C,
ZDHHC9, RNF144A, CCSER1, ENSG00000284057, CENPI, COL8A1, PDIA3, AKAP6, SETD2, SNX33, GNL1, CYYR1, CPOX, PITPNC1, PSME3IP1, PAG1, DCLK1, THADA, PLEKHF2, UNC13A, NR2F2, ENAH, VDAC1, SLC45A4, TRMT1L,
GGPS1, PLCB1, RMI1, REEP1, TDRD1, EPHX1, DDX10, ENSG00000284952, LMLN, OSBPL6, RBFOX1, TPP1, TRDMT1, C21orf91, BLOC1S5-TXNDC5, DOP1B, ADGRF1, AMIGO1, UNC79, TSC2, CHD9, HSPA4, CTBP2, RBM27-POU4F3, EIF2B3,
AASDH, NR4A2, ZNF713, NHLRC3, PREX2, KLHL5, APPL1, CAMK2N1, SMKR1, XXYLT1, ZFP37, SERP2, C3, PDCD6IP, APOLD1, SAXO6, CEP104, PIAS2, TIPRL, HERC6, GOLM2, ENSG00000255508, COX7B, MAN1A1, CHCHD3,
FLRT2, MPHOSPH9, GPR25, AGBL1, ANTXR2, COL21A1, RPIA, RRAGD, PAPOLG, GREM1, ENSG00000288684, GNPTG, UBE3C, RNF150, SKP1, MTURN, SFRP1, PLD2, WDR27, RAB3C, USP8, ANKRD18B, ADAMTS17, NFIA, MCUB,
APOB, EOLA2, PGBD2, ZBTB16, ZNF862, CENPV, CHURC1-FNTB, SMAP1, ENSG00000290315, ENSG00000125695, ENSG00000283580, RSC1A1, ENSG00000286001, E2F4, SYT16, LRP8, SAA1, INPP5F, PRSS3, PUS7L, TOP2B, CX3CL1, SENP7, UIMC1, ROCK1,
GLUD2, NTRK3, TMEM108, FBXO46, ADAM23, TRAPPC13, DDX46, LRRC1, INTS6L, MACROH2A1, PSD3, PSMG1, TXNDC16, RARB, PPM1K, FGF14, ADAMTS12, NRXN3, RTF1, NOTCH2NLC, MOCS2, LIN7A, USP33, STON2, CTSH,
PYGO1, QNG1, COL5A3, CAPN13, SOX11, SYNGAP1, KCTD12, NOG, THEM4, VAV3, SKAP2, TBC1D30, MAGI2, RET, PLEKHA5, TXN, PEDS1-UBE2V1, ARL6IP6, MAPK3, SULT4A1, GINM1, ENSG00000248751, PDE12, PPP1R3D, PCDHGA8,
SDAD1, FBLN2, GFRA1, LMAN1, TRIB2, MTMR9, CORO2A, LYN, ENPP5, AFG1L, RHNO1, ENSG00000196826, DTX3L, ADD3, DZIP3, EPS15, MTMR1, HERC2, ZNF841, MDK, MATR3, TBC1D22A, STEEP1, NPHP4, GZF1,
RNF217, FHL1, PCDHA9, ABCB8, SEPTIN3, GRIA4, PLCD1, WNT7A, NALF1, PCGF1, SLC25A46, PWWP3B, IDH1, LRP1B, DYNLL1, TLCD4, ASPA, DICER1, RAB8A, MMP16, NR1H3, GPR137B, HNRNPLL, DOK4, SH3GL2,
TMEM35A, ATP11C, KIDINS220, ENSG00000288710, C1QTNF3, KCNK1, HS3ST2, FOCAD, ZNF18, DPP10, DSN1, HLA-DQB1, REG3A, MPDZ, SORL1, ENSG00000255330, OAS1, SOX7, DDX59, CEP192, UCK1, PCNT, FRAT2, BBX, KIF16B,
KRIT1, ENSG00000283228, TMEM14A, PJVK, COG5, DLST, IRAK4, TRANK1, GPAT4, UTP14A, AEBP1, PCDHA8, MYLK, SV2B, POGZ, IRAK1, SAYSD1, ERCC6L2, MOXD1, IQCB1, LRP12, MYO9A, RAB6A, PDE8A, ZNF506,
PPFIBP1, MAPK9, ANKRD36C, BROX, MICU3, PAN3, RRM1, EXTL2, CBFA2T2, TSPAN33, PDE1C, TTC3, ZCCHC24, LUC7L3, SUPT5H, PRDM1, FBXO45, ZNF284, MAP3K7, WNK3, ALAD, CITED1, FOXO4, MRM1, ABCF2,
KLF7, ENSG00000285897, LRP4, DNAJB2, SH2B1, PNN, MGAT4C, TAT, MSH2, NR3C2, ZNF275, ENSG00000255872, PARP4, CDK5R2, RGMA, WWC3, TBC1D15, PRUNE2, AFP, TSC1, POLR3H, NIPSNAP3A, SF3B2, CREB1, PI4KA,
NXT2, IDS, KCNJ2, LYPD3, ENSG00000288550, NFX1, OSBPL2, STX2, TCTN3, DIAPH2, PCDHGC3, LRRK2, P3R3URF-PIK3R3, GOLGA8N, VASP, CEP290, RBMXL1, EIF4E3, NAP1L3, LCORL, ASMTL, FOXP2, DENR, CYP2R1, SLC25A37,
NAA15, ATXN7, HDAC3, GPR180, PGP, SELENOP, PIK3CB, SMG5, PPP3R1, POLE3, KCNJ5, PNMA8A, SNX13, CBR3, GRIK4, HPF1, GREB1L, KIF21A, SERPINA4, SETD3, SAA2-SAA4, FAT3, NFS1, XK, CMTM6,
SLITRK5, SETBP1, PCLO, STRAP, SLX4IP, SSH2, PALMD, SKA3, HS3ST3B1, CD36, HERC5, KLHL8, TSPOAP1, NID1, ZFYVE9, PAXBP1, STXBP2, SH3BGRL2, ING3, COL3A1, NUP43, OBSL1, OSBPL10, GABRA1, GRM7,
KIF1A, ANK2, ROCK2, BMPR1B, EEA1, NPY, MYH11, FADD, ENSG00000284931, SLC25A13, SESTD1, IFT56, RPS6KB1, ZC3H7A, SRF, RRAS2, CENPX, NKAP, EP400, ERBB4, PTCD3, FAM3C, FBLN1, TMEM106B, DOK6,
TMEM94, IK, COPA, GARNL3, COL5A1, EHMT2, TADA2A, RFC5, CDKN2B, PRKCI, LRRTM3, SH3D19, ILDR2, ANTXR1, ENSG00000258677, PCDHGC4, LRRC40, MED12, SLC6A14, PDS5A, HTATIP2, PCDHA6, PPIF, SPATS2L, TTLL11,
FUCA2, ENSG00000257921, ST8SIA4, CFAP47, TNFRSF1B, SEC22B, GRIA2, MCTS1, GLB1, PLPPR2, CAMTA1, RPS10-NUDT3, FBL, G6PC3, N4BP2, PTPRK, GPD1L, CWC27, MPHOSPH10, TM9SF1, PCDHA10, ANAPC4, ZNF230, ZMYND11, DTNA,
RALGPS1, RIC8A, SLC17A9, RAB2A, ENOX2, ZCCHC12, CDSN, ENSG00000288636, EFR3B, SNRPE, TTC21B, NUFIP1, NR2C1, MYT1L, POLDIP3, ERG, ARV1, ATG4D, ARHGEF10L, PARM1, PANK4, ZC3H6, ZNF566, ENSG00000256206, SMIM48,
ADD2, ZFP64, ZNF579, SPART, PGR, CSRP3, ARL3, WASF3, ZMYM6, ERP44, AFAP1, RPS6KA5, MYOCD, MAP2K6, ANK3, SNUPN, DORIP1, TCTN2, NDRG4, SLC30A9, PIN1, WDR13, ATP6V1A, CMIP, REPS2,
TMEM126B, FBXO25, NUDCD3, STIMATE, THRB, CERK, ZNHIT6, UBP1, RBSN, NLRP1, COL4A5, CLSTN3, ARFGAP3, CUEDC2, ENSG00000249773, ANGPTL1, SCMH1, CAPZB, AGPAT5, CFDP1, CKAP2, NCAM2, RGS3, IQCJ-SCHIP1, MYD88,
MACIR, ZCCHC2, NAAA, ZNF219, ZNF443, S1PR3, TSPAN5, CLVS2, PPM1A, KAT14, ESRP1, LPIN3, NDUFA1, LRRC14, DEGS1, ENSG00000285238, LFNG, MKI67, GPRASP2, MARK1, ZDHHC17, PLCE1, CMSS1, RUNX1T1, LRRC7,
ZNF26, RELL1, HTR2A, PTPRD, CYP26B1, GRIK1, ENSG00000254536, DGCR8, FMNL2, RGS8, ADAMTS15, ZFHX2, TRIM23, CCDC91, GPHN, SORBS1, XRN2, PEX12, CLPX, DNM3, CTSL, DERPC, DNAJA4, SYTL2, RGS17,
IGF2R, MTUS1, CASP2, RBM25, WIF1, GPM6B, RBM14-RBM4, KCTD8, SLC25A38, BCL11B, SCN4B, ATL1, MED14, DLK2, NRBP2, NEU3, VCPIP1, BNC2, EXOC6, ALAS1, ALB, GRIN2B, DYM, AP5M1, FHIP2A,
TMEM150A, TBC1D12, MRPS17, SAP130, ZMAT2, FKBP15, GGT7, CEP97, USP1, CDK2, PCDHB14, TNPO3, VAMP4, ENSG00000258529, EVI5L, CAP1, PLCXD3, CHD6, LIAS, THNSL2, WDR54, CMKLR2, ENSG00000264058, CSTF3, C8orf44-SGK3,
TNIK, SELENOF, PRKD2, JAM2, SNX7, REEP5, GATA3, PABPC4, SPPL2A, RNF166, METAP1, TMEM119, MNT, GPNMB, LIMA1, DPYSL2, BORA, ADH5, CDH13, TMEFF1, TCF7L1, SLC24A2, ADGRF5, APPL2, TBR1,
SEMA6D, MORC3, VAT1L, TM2D1, ZMIZ2, TSPAN12, NKX6-1, TAF1, BAHCC1, ABCE1, WNT10B, MTA1, TRAF5, CASD1, CELSR2, XKR4, KGD4, SIRT1, RAB6D, KCNAB2, HTR1F, GIPC1, RIC3, FXYD6, DRP2,
GTF3C5, GBA2, YAF2, MSI1, COL12A1, EXOC1, POLDIP2, SLC30A5, CEP350, PPARGC1B, TRPC3, ENPP2, FAM171A1, GPRASP1, MGAT4B, NEUROG2, ALG8, KLF12, PTPRO, TIMP3, ZNF287, DEPDC1, RRAGA, TM4SF18, HSPB7,
AGT, SAMD9, IRAK3, TUBB4A, H1-10, ADGRB3, MRPL40, WASHC5, SLCO4C1, METTL1, TMEM167B, PON2, EPB41L3, CRIPT, NUDT4B, BICD1, ACSL6, PTPN20, C1orf21, TIAM1, HERC3, SCN8A, SMOC1, MLC1, APBA1,
CNTNAP3, PCDHGA7, GEMIN6, TEDC1, MAP1A, SOS2, GLRA3, HENMT1, NUCB2, BPTF, HTRA1, NEMF, UNC5D, MITD1, RIOX2, CC2D1B, LRP1, MROH1, DBT, MAP3K12, NEB, CPS1, SOCS5, PDE7B, NCAPD3,
PKN2, PPP1R12A, IFT172, HSPD1, SNRNP27, IFT80, CRYBG3, PEX1, ELAVL2, FRMD4A, LARS2, HLF, TTC1, LIMK1, EPRS1, RHOBTB1, TPTEP2-CSNK1E, ABHD18, ZNF536, ACOT7, AHCTF1, MMS19, MPPED1, DENND4C, CCDC90B,
RICTOR, PPP1R9A, TFG, CHPT1, GALNT16, EIF2S3B, TMEM117, SHQ1, COL4A1, ACTN1, PLIN5, ZNF292, L3MBTL3, LMO4, NCAPG2, LRRN1, ABHD8, MCU, LRBA, LIMS1, CLGN, QSOX2, FARSA, SMC4, PAAF1,
RNF11, FLRT3, ENSG00000268173, HMGB3, UTY, CAT, GFOD2, LRP6, ABCA8, BOK, ISOC1, ZNF521, PLP1, VIP, KLHDC1, RNF213, ARFGEF1, FOXO3B, GAP43, USP54, RTRAF, ENSG00000255639, RALYL, XPO4, TRUB1,
DACH1, KIAA0408, CCDC149, ENSG00000286192, RASGRF2, ADGRL4, NRXN1, LANCL3, ARHGEF28, CHL1, ADGRG6, MYCT1, FAABTP, CEP170, TMEM158, TIMM8B, TYMS, RPE, CGNL1, ARPC1A, NLGN3, KIAA0753, ZDHHC21, GIGYF2, ABCA3,
LRCH3, ZNF507, RASA2, ENSG00000268400, SHANK1, TIMM10B, ING4, GALNT3, PTPRG, PCDH11Y, CLCC1, ENSG00000285253, ITGA5, SINHCAF, LAMP2

Targets supported by HITS-CLIP, Luciferase Reporter Assay (1):
SATB1

Targets supported by HITS-CLIP, Luciferase Reporter Assay, Microarrays (1):
TMC7

Targets supported by HITS-CLIP, Luciferase Reporter Assay, Microarrays, PAR-CLIP, RIP-Seq (3):
CTDSP2, SOX4, LRRC8A

Targets supported by HITS-CLIP, Luciferase Reporter Assay, Microarrays, qCLASH (1):
- EGR1 (early growth response 1)

Targets supported by HITS-CLIP, Luciferase Reporter Assay, qCLASH (1):
YBX3

Targets supported by HITS-CLIP, Microarrays (384):
AAK1, ACOT9, ADAT1, ADPGK, AFTPH, AGFG1, AJUBA, AKAP10, ALG2, AMD1, AMFR, AMOTL2, ANKRD1, ANKRD13A, ANXA5, AP5B1, APAF1, APPBP2, ARHGAP21, ARIH1, ARPP19, ASAP2, ATP6V0A2, ATXN1, AXIN2,
BCAR3, BCAS3, BCL7A, BDP1, BHLHE40, BIRC2, BRIP1, BTAF1, BTBD10, BTF3L4, BTG3, BUD13, BZW2, C14orf119, C2CD2L, C2CD3, CA2, CACUL1, CAMSAP2, CAPN7, CCDC93, CCNL2, CCNT2, CDC25A, CDC42EP2,
CEMIP, CENPL, CEP164, CEP95, CHIC2, CHUK, CLCN4, CLCN6, CLIC4, CLINT1, COA7, COPS8, COQ5, CPT2, CYLD, DAGLB, DCBLD1, DCP1A, DCUN1D3, DDX42, DIABLO, DKK1, DLG1, DLX2, DNAAF9,
DNAJC14, DNMBP, DNMT3B, DPF2, DUSP6, EDC3, EHD1, EIF2AK4, EIF4E, EIF5, ELF1, ELK3, EML6, EPPK1, ERBIN, FAM107B, FAM135A, FAM32A, FBH1, FBXO30, FBXO38, FGD4, FLII, FLNA, FNBP1L,
FNDC3A, FNIP1, FOXQ1, FRMD5, FZD7, GALNT10, GAREM1, GART, GCLM, GGA2, GHITM, GLOD4, GLUL, GOLGA3, GPBP1, GPR75, GRB10, GTF2B, GTF2H1, GTF3C3, HARS1, HBS1L, HEATR3, HELZ, HERPUD2
